# Joubert syndrome

Organism: Xenopus laevis
Source: Alliance of Genome Resources disease annotations
Evidence codes: IEA electronic annotation

A ciliopathy that is characterized by congenital malformation of the brainstem and agenesis or hypoplasia of the cerebellar vermis leading to an abnormal respiratory pattern, nystagmus, hypotonia, ataxia, and delay in achieving motor milestones.

Associated genes (11):
- arl3.L (ARF like GTPase 3 L homeolog): implicated via orthology, IEA based on ARL3 (Hsa)
- arl3.S (ARF like GTPase 3 S homeolog): implicated via orthology, IEA based on ARL3 (Hsa)
- arl3l2.L (ADP-ribosylation factor-like 3, like 2 L homeolog): implicated via orthology, IEA based on ARL3 (Hsa)
- fam149b1.S (family with sequence similarity 149 member B1 S homeolog): implicated via orthology, IEA based on FAM149B1 (Hsa)
- ift74.L (intraflagellar transport 74 L homeolog): implicated via orthology, IEA based on IFT74 (Hsa)
- ift74.S (intraflagellar transport 74 S homeolog): implicated via orthology, IEA based on IFT74 (Hsa)
- KIAA0753.S (KIAA0753 S homeolog): implicated via orthology, IEA based on KIAA0753 (Hsa)
- tmem216.L (transmembrane protein 216 L homeolog): implicated via orthology, IEA based on TMEM216 (Hsa)
- tmem218.L (transmembrane protein 218 L homeolog): implicated via orthology, IEA based on TMEM218 (Hsa)
- tmem237.L (transmembrane protein 237 L homeolog): implicated via orthology, IEA based on TMEM237 (Hsa)
- togaram1.L (TOG array regulator of axonemal microtubules 1 L homeolog): implicated via orthology, IEA based on TOGARAM1 (Hsa)

Further genes annotated to more specific terms (34):
- pibf1.S (progesterone immunomodulatory binding factor 1 S homeolog)
- cep41.S (centrosomal protein 41kDa S homeolog)
- tctn3.L (tectonic family member 3 L homeolog)
- cep41.L (centrosomal protein 41kDa L homeolog)
- cep290.L (centrosomal protein 290 L homeolog)
- armc9.L (armadillo repeat containing 9 L homeolog)
- cc2d2a.L (coiled-coil and C2 domain containing 2A L homeolog)
- tmem231.S (transmembrane protein 231 S homeolog)
- b9d1.L (B9 protein domain 1 L homeolog)
- rpgrip1l.L (RPGRIP1-like L homeolog)
- tctn2.L (tectonic family member 2 L homeolog)
- znf423.L (zinc finger protein 423 L homeolog)
- arl13b.L (ARF like GTPase 13B L homeolog)
- cspp1.L (centrosome and spindle pole associated protein 1 L homeolog)
- ofd1.L (oral-facial-digital syndrome 1 L homeolog)
- znf423.S (zinc finger protein 423 S homeolog)
- arl13b.S (ARF like GTPase 13B S homeolog)
- ttc21b.L (tetratricopeptide repeat domain 21B L homeolog)
- cep104.L (centrosomal protein 104kDa L homeolog)
- nphp1.L (nephronophthisis 1 (juvenile) L homeolog)
- tmem138.L (transmembrane protein 138 L homeolog)
- mks1.L (Meckel syndrome, type 1 L homeolog)
- ahi1.L (Abelson helper integration site 1 L homeolog)
- armc9.S (armadillo repeat containing 9 S homeolog)
- b9d1.S (B9 protein domain 1 S homeolog)
- sufu.L (SUFU negative regulator of hedgehog signaling L homeolog)
- cep104.S (centrosomal protein 104kDa S homeolog)
- tmem67.S (transmembrane protein 67 S homeolog)
- b9d2.L (B9 protein domain containing 2 L homeolog)
- KIAA0586.L (KIAA0586 L homeolog)
- nphp4.2.L (nephronophthisis 4, gene 2 L homeolog)
- tctn1.L (tectonic family member 1 L homeolog)
- cep120.L (centrosomal protein 120kDa L homeolog)
- sufu.S (SUFU negative regulator of hedgehog signaling S homeolog)

Identifier: DOID:0050777
Synonyms: JBTS; Joubert syndrome and related disorders
Parent terms: is a ciliopathy; is a cerebellar disease
Child terms with annotated genes: Meckel syndrome 10 (1); Joubert syndrome 30 (2); Joubert syndrome 31 (1); Joubert syndrome 32 (2); Joubert syndrome 33 (1); Joubert syndrome 10 (1); Joubert syndrome 13 (1); Joubert syndrome 14 (1); Joubert syndrome 15 (2); Joubert Syndrome 16 (1); Joubert Syndrome 18 (1); Joubert Syndrome 2 (1); Joubert syndrome 20 (1); Joubert syndrome 21 (1); Joubert syndrome 23 (1); Joubert syndrome 24 (1); Joubert syndrome 25 (2); Joubert Syndrome 27 (2); Joubert Syndrome 28 (1); Joubert syndrome 3 (1); Joubert syndrome 4 (3); Joubert syndrome 5 (1); Joubert syndrome 6 (1); Joubert syndrome 7 (1); Joubert syndrome 8 (2); Joubert syndrome 9 (1); nephronophthisis 12 (1); nephronophthisis 14 (2)
